Gene set: cellular modified amino acid biosynthetic process (GO:0042398)
Species: Caenorhabditis elegans
Database: WormEnrichr library GO Biological Process GeneRIF
Set type: genes linked to the term through PubMed papers that mention both

Genes (169):
acr-12, agef-1, agr-1, aho-3, arf-5, arr-1, ast-1, bam-2, bar-1, cdc-25.1, cdk-1, cdk-9, cdr-4, cdr-6, ced-10, ced-3, ceh-14, ceh-16, ceh-36, cgh-1, chc-1, chn-1, cki-1, clp-1, col-43,
cpz-1, crml-1, cut-6, cysl-1, cysl-2, dapk-1, ddx-23, dhs-21, dig-1, djr-1.1, dop-1, dop-2, dop-3, dpy-26, dpy-27, dpy-28, dyn-1, eat-4, ect-2, egl-15, egl-19, eif-3.K, emb-9, epn-1, ethe-1,
eva-1, fbl-1, gar-2, gar-3, gcy-18, gcy-23, gcy-8, gem-1, gld-2, glr-1, glr-2, gon-2, grk-2, grl-21, hbl-1, hcf-1, hif-1, hlh-14, ifta-2, ilcr-2, irx-1, jmjd-3.1, kin-10, kin-3, klp-4,
knl-1, kvs-1, kvs-4, let-23, let-92, lgg-1, lgg-2, lin-1, lin-61, lsy-2, lsy-6, mdf-1, mep-1, mett-10, mls-2, mml-1, mnm-2, mps-1, mpz-1, mrp-7, mxl-2, nck-1, nhr-114, nhr-25, nhr-40,
npr-1, npr-2, ooc-5, pam-1, par-2, par-3, pdr-1, pha-2, pho-1, pop-1, prmt-5, psa-3, psr-1, ptr-24, puf-8, rab-35, rhgf-2, rho-1, rin-1, riok-1, rnt-1, rpm-1, rsf-1, sas-6, sax-3,
ser-2, set-1, seu-1, shc-1, sid-1, sir-2.1, skn-1, slt-1, smcl-1, smn-1, sol-1, spe-9, spr-5, sqrd-1, srgp-1, sth-1, stim-1, sup-1, swip-10, tatn-1, tax-6, tbx-35, tcer-1, tsp-17, unc-101,
unc-104, unc-115, unc-33, unc-36, unc-40, unc-5, unc-51, unc-6, unc-73, unc-77, unc-80, unc-89, unc-94, vab-3, vbh-1, wrm-1, zag-1, ztf-8, zyg-1
